sodium:iodide symporter activity
Rattus norvegicus, Gene Ontology annotations

Enables the transfer of a solute or solutes from one side of a membrane to the other according to the reaction: iodide(out) + Na+(out) = iodide(in) + Na+(in).

Identifier: GO:0008507
Synonyms: sodium/iodide symporter activity
Parent terms: is a iodide transmembrane transporter activity; is a monoatomic anion:sodium symporter activity
Aspect: molecular function
Evidence codes: IBA biological aspect of ancestor; IDA direct assay; IEA electronic annotation; ISO sequence orthology

Genes annotated directly (1):
- Slc5a5 (solute carrier family 5 member 5): enables, IDA PMID:32084174; IDA PMID:8559252; IDA PMID:9341168; IEA; 2 more
